GO term: procollagen-proline 3-dioxygenase activity
Species: Xenopus tropicalis
Database: Gene Ontology annotations
Description: Catalysis of the reaction: procollagen L-proline + 2-oxoglutarate + O2 = procollagen trans-3-hydroxy-L-proline + succinate + CO2.
Identifier: GO:0019797
Parent terms: is a procollagen-proline dioxygenase activity; is a peptidyl-proline 3-dioxygenase activity
Aspect: molecular function
Evidence codes: IBA biological aspect of ancestor; IEA electronic annotation

Genes annotated directly: enables, IEA; IBA (7):
LOC101733740 LOC101734514 LOC101734646 LOC105945914 p3h1 p3h2 p3h3
